csf
Homo sapiens, Harmonizome dataset GeneRIF Biological Term Annotations

Set type: biological term
Association: gene-biological term associations from literature-supported statements describing functions of genes
Measurement: association by literature curation

Genes (203):
CXCL10, MPO, APCS, TTR, CX3CL1, NOS1, SPARCL1, CARTPT, NPPB, LPL, CFH, KMO, LIMS1, SLC6A4, NGF, PTX3, MAOA, MIR27A, IL21, COL1A1, ADIPOQ, CRABP1, ALDH7A1, CXCL11, HLA-G,
FASLG, IL22, ABCB1, FNDC5, ZBTB7B, CSF1, COL1A2, IL10, FTL, YWHAQ, IL1A, CTSD, AFP, DBH, PECAM1, B4GALNT1, PTGDS, SNCA, EIF2AK2, IL23A, FGF21, SOD1, TNF, HLA-C, LTF,
CD14, DRD2, NPTXR, FAM3C, GRN, KLK3, LRG1, IL1B, CD163, TNFRSF6B, CTSB, PTGS2, TF, SCGB2A2, PRL, TNFSF10, LEP, ADAM10, TGFB1, CHIA, HLA-E, NOS3, MAP2K1, IL17A, CLU,
GSK3B, CCR5, TPI1, MOS, TNFRSF1B, IGF2, IGF1, DSP, GSTO1, MMP2, GDNF, GHRL, PMCH, TARDBP, VSNL1, GFAP, IL6, S100B, PICALM, AGTRAP, TGFBR2, VDR, CD24, TFAP2B, PRTN3,
SORL1, ADA, KLK10, NEWENTRY, PRNP, SOCS3, FABP3, FAS, ITGB2, TLN2, CXCL13, CRP, PDGFA, GAS6, NEFH, TOMM40, CFD, ACE2, AQP1, PLTP, GLUL, MMP9, CCL2, MBL2, APP,
HCRT, ACHE, NEFL, HGF, MIF, MDK, KLK6, PPARG, MBP, RTN4, CCL3, B2M, DAG1, FGG, DBP, CXCL8, NOS2, AHSG, CHGA, IL4, CP, A2M, PTS, CXCL12, ICAM1,
HSPA1A, AQP4, IFNG, CHI3L1, HMOX1, ACE, CCL20, HMGB1, CHIT1, F2, C4BPA, HLA-B, IGFBP3, LGALS3, SERPINA1, APOE, COL18A1, MMP3, SPR, PDCD1, PARP1, CTSH, ECE1, PDIA3, APLP1,
RELN, TNFSF12, HLA-A, PROM1, BDNF, LRP8, MAPT, SP1, CR1, CXCR3, CRH, PCSK9, APOA4, IL1R2, TIMP2, HSPA4, MIR146A, PSEN1, CST3, HP, BACE1, CALHM1, VEGFA, TNFRSF1A, BIN1,
LCN2, GSN, BCHE
